Phenotype: primary islet
Species: Danio rerio
Database: ZFIN single-gene phenotypes, by affected structure or process
Description: The primary islet is the first islet to develop.
Identifier: ZFA:0005754
Synonyms: principal islet
Parent terms: is a islet
Aspect: zebrafish anatomy

Genes whose perturbation gives this phenotype (11):
- dhps (deoxyhypusine synthase): (has fewer parts of type pancreatic B cell) nl1Tg + MO1-dhps ZDB-PUB-150825-54; (has fewer parts of type pancreatic B cell) jh1Tg + MO1-dhps ZDB-PUB-150825-54
- fhl1b (four and a half LIM domains 1b): (increased distribution) WT + MO1-fhl1b + MO2-fhl1b ZDB-PUB-160205-2; (increased distribution) zf5Tg + MO1-fhl1b + MO2-fhl1b ZDB-PUB-160205-2
- foxn3 (forkhead box N3): (pancreatic A cell decreased amount) foxn3<z111/+>; ia1Tg (WIK) ZDB-PUB-180713-10
- gcgra (glucagon receptor a): (pancreatic A cell increased amount) gcgra<vu600/vu600>; ia1Tg ZDB-PUB-151009-4
- gcgrb (glucagon receptor b): (pancreatic A cell increased amount) gcgrb<vu601/vu601>; ia1Tg ZDB-PUB-151009-4
- hhex (hematopoietically expressed homeobox): (cell mislocalised) hhex<s721/s721> ZDB-PUB-191108-32
- ins (preproinsulin): (pancreatic B cell decreased amount) jh2Tg + MO2-ins ZDB-PUB-160311-1
- mnx1 (motor neuron and pancreas homeobox 1): (decreased size) WT + MO5-mnx1 ZDB-PUB-040408-4
- pdx1 (pancreatic and duodenal homeobox 1): (decreased area) pdx1<uh10/uh10>; ml2Tg ZDB-PUB-200307-17; (decreased area) pdx1<uh10/+>; ml2Tg ZDB-PUB-200307-17
- shha (sonic hedgehog signaling molecule a): (absent) shha<tbx392/tbx392> ZDB-PUB-030312-8
- sox9b (SRY-box transcription factor 9b): (decreased size) sox9b<fh313/fh313>; nl1Tg ZDB-PUB-120702-40
